# combined malonic and methylmalonic acidemia

Organism: Homo sapiens
Source: DISEASES (Jensen lab), knowledge channel; confidence from 1 to 5

An organic acidemia characterized by elevated levels of methylmalonic acid and malonic acid in body fluids typically resulting in developmental delay and failure to thrive in children and neurological symptoms in adults that has material basis in homozygous or compound heterozygous mutation in ACSF3 on 16q24.3.

Genes annotated directly (1):
- ACSF3 (acyl-CoA synthetase family member 3): confidence 5, MedlinePlus

Identifier: DOID:0111263
Synonyms: ACSF3-related disorder; CMAMMA; combined malonic and methylmalonic aciduria
Parent terms: is a autosomal recessive disease; is a organic acidemia
